Relations of Homo sapiens CACNG7 in MSigDB transcription factor motif sets, through Pathway Commons

CACNG7 has its expression controlled by ZBTB14.